ISAM-140
Homo sapiens, Probes & Drugs

Targets (5):
- ADORA1 (adenosine A1 receptor): cellular pActivity 7.7
- ADORA2B (adenosine A2b receptor): antagonist; biochemical pActivity 8.46; cellular pActivity 8.46
- ADORA3 (adenosine A3 receptor): cellular pActivity 8.7
- ADORA2A (adenosine A2a receptor): cellular pActivity 7.55
- CYP3A4 (cytochrome P450 family 3 subfamily A member 4): biochemical pActivity 5.54
